# enlarged post-anaphase array with increased number of microtubules

Organism: Schizosaccharomyces pombe
Source: PomBase single-locus phenotype annotations

A physical cellular phenotype observed in the vegetative growth phase of the life cycle in which the post-anaphase array is larger, and contains more microtubules, than normal.

Genes whose perturbation gives this phenotype (1):
- gtb1 (gamma-tubulin): gtb1-Q10A (amino_acid_mutation, Not assayed or wild type, microscopy) PMID:18418055; gtb1-K5A (amino_acid_mutation, Not assayed or wild type, microscopy) PMID:18418055

Identifier: FYPO:0004866
Synonyms: enlarged PAA with increased number of microtubules; enlarged post-anaphase array with increased number of microtubules during vegetative growth; microtubules present in increased numbers in enlarged post-anaphase array
Parent terms: is a abnormal post-anaphase array morphology
